Organism: Homo sapiens
Source: DSigDB
Evidence: kinase inhibitor profiling, Roche panel

Targets (2):
- KDR (kinase insert domain receptor): Ki 3.16228 nM
- PDGFRB (platelet derived growth factor receptor beta): Ki 3.98107 nM

Compound: Pazopanib
